# detection of carbon dioxide

Organism: Mus musculus
Source: Gene Ontology annotations
Aspect: biological process
Evidence codes: IMP mutant phenotype

The series of events in which a carbon dioxide stimulus is received by a cell and converted into a molecular signal.

Genes annotated directly (1):
- Gucy2d (guanylate cyclase 2d): involved in, IMP PMID:17702944

Identifier: GO:0003031
Parent terms: is a detection of chemical stimulus
